# ZNF654 (zinc finger protein 654)

Organism: Homo sapiens
Source: ChEA3 tissue library, skin
Content: genes co-expressed with the factor in samples of this tissue

Co-expressed genes (300):
MAP3K2, DNAJB14, HIPK3, UBE3A, OSBPL8, BRAF, UBR3, TRPM7, TMEM106B, HOOK3, MED13, AFTPH, SLC35A3, MAP3K1, PRKAA1, RASA2, ATAD2B, TMEM65, ARL5A, PRKAR1A, ZC3H11A, APPL1, SOS2, ARHGAP5, ARAP2,
PANK3, FOXN2, ARID4B, HYCC2, FEM1B, SPOPL, ITPRID2, PCF11, FBXW7, TMEM168, PLEKHA1, FAM135A, XRN1, BRWD1, UBN2, MKLN1, OXR1, EPS15, ATP7A, HEATR5B, MARCHF1, CENPC, ZDHHC21, PURB, PPM1A,
ZNRF2, CCSER2, FRYL, ZC3H6, DPY19L4, BRWD3, SLC35F5, KRR1, RELCH, PGGT1B, PGAP1, KMT2E, SMAD5, MIER3, CPEB2, NIPAL1, FAM76B, CNOT6L, DPP8, ANGEL2, OGA, CTDSPL2, NAB1, BAZ2B, GAN,
RMND5A, NHLRC2, ELK4, PCMTD1, CFAP97, SP3, NFIB, TTC39B, CLCN3, BACH1, CPEB4, RALGAPA1, AFF1, MOB1B, TASOR, TANC1, RETREG1, ANKRD13C, ACAP2, MBNL2, CMPK1, VPS50, N4BP2L2, SNX13, CUL5,
SMARCA2, RORA, ZNF800, CLASP2, GNG12, VPS13C, ABCA5, LMBRD2, GAPVD1, ARHGAP12, MREG, DENND6A, PLEKHF2, CLINT1, YTHDC2, NEBL, ARFGEF1, MON2, CMTM6, MFN1, IL33, TMEM64, MAP4K5, MTHFD2L, ZDHHC17,
L3MBTL4, N4BP2L1, PUS7L, PPP4R3B, CHD1, TET2, RLIG1, PCMTD2, ZBTB6, PCGF5, DSG1, IPMK, SLMAP, ZNF431, PJA2, USP12, SLC16A10, PLD1, INO80D, ALG10B, BCAP29, EGLN1, NDUFA5, FZD6, YPEL2,
ATP11B, RAP2A, EVI5, VCPIP1, KIF21A, FER, PPP1R2, RC3H1, ARL4A, NFIA, FAM91A1, AP1AR, NHLRC3, HIPK1, FCHO2, EFR3A, REST, QKI, ATP6V1A, GTF2A1, TAF1, KLHL24, SLC44A1, MPP7, ZC3H12C,
CUL3, ZBTB33, ANKRD28, RSBN1L, NAPEPLD, TPRG1, RCAN3, FBXL4, FBXL3, SLC19A2, NUDT4, TULP4, CPEB3, SESN3, RAPGEF4, ZKSCAN1, DENND1B, ZNF292, DYRK1A, EXOC1, SLC9C1, FAABTP, LRRC8B, VPS36, RBM39,
CLIP4, JMY, SHOC2, RCOR3, CCNT1, CLPX, RABGAP1L, KIF13A, ABCD3, MAP4K3, ARID1B, DOCK9, CLEC2A, ATG2B, CLIP1, TAPT1, PUM2, FBXO3, CDK13, RNF149, BCL2, PEX13, ANKRD46, BCL11B, SEPSECS,
CLK1, ZRANB2, P2RY14, STXBP3, PEX1, ARHGEF12, AADACL2, ZNF736, APPBP2, ZFP14, MBTD1, MEF2C, CNTNAP3B, KCTD3, SHTN1, LNPK, PPP4R3A, RNF144B, DDX3X, RICTOR, HACE1, PPM1L, PIK3CB, CREBRF, CEP44,
LRIG2, SIAH1, GALNT1, SNX16, TRIM33, FAM204A, RP11-504P24.3, CTBS, SMARCAD1, MBOAT2, ITGA9, ZBTB43, GCA, ZNF24, ELOVL7, TNFRSF19, TC2N, CDK17, LNPEP, ZNF224, TENT2, GAB1, SLC25A40, SMAD2, NDFIP2,
SELENOP, LY75, RASAL2, ANKRD12, YTHDC1, THAP5, SLC25A30, UBL3, TCF4, RAB14, MFSD8, MCM9, HOOK1, CD164, DLG2, ZNF770, NCOA3, PLEKHA2, ELF2, RGPD5, SOX6, MGAT4A, ATG14, LRRC1, ZC2HC1A
